Gene set: enhanceosome
Species: Homo sapiens
Database: Harmonizome dataset GeneRIF Biological Term Annotations
Description: A protein-DNA complex formed by the association of a distinct set of general and specific transcription factors with a region of enhancer DNA. The cooperative assembly of an enhanceosome confers specificity of transcriptional regulation. (Gene Ontology, GO_0034206)
Set type: biological term
Association: gene-biological term associations from literature-supported statements describing functions of genes
Measurement: association by literature curation

Genes (18):
CIITA EP300 ESR1 FOXA1 GABPA GATA3 IFNB1 IL23A IL6 IRF3 KAT2B PRKACA RELA RFX1 STAT3 STAT6 TNF UXT
